autosomal dominant tubulointerstitial kidney disease 2
Rattus norvegicus, Alliance of Genome Resources disease annotations

An autosomal dominant tubulointerstitial kidney disease characterized by adult onset of impaired renal function and salt wasting resulting in chronic renal insufficiency and end-stage renal failure by the sixth decade that has material basis in eterozygous mutation in the MUC1 gene on chromosome 1q22.

Identifier: DOID:0061118
Synonyms: ADMCKD1; ADTKD2; AUTOSOMAL DOMINANT MEDULLARY CYSTIC KIDNEY DISEASE WITH OR WITHOUT HYPERURICEMIA; MCKD1; medullary cystic kidney disease 1; medullary cystic kidney disease, autosomal dominant
Parent terms: is a autosomal dominant tubulointerstitial kidney disease
Evidence codes: IEA electronic annotation

Associated genes (1):
- Muc1 (mucin 1, cell surface associated): implicated via orthology, IEA based on MUC1 (Hsa)
